Organism: Canis lupus familiaris
Source: Gene Ontology annotations
Aspect: biological process
Evidence codes: IEA electronic annotation

Genes annotated directly: involved in, IEA (4):
- MREG (melanoregulin)
- OPN3 (opsin 3)
- RAB27A (RAB27A, member RAS oncogene family)
- VPS33A (VPS33A core subunit of CORVET and HOPS complexes)

Further genes annotated to more specific terms (5):
- BLOC1S3 (biogenesis of lysosomal organelles complex 1 subunit 3)
- BLOC1S5 (biogenesis of lysosomal organelles complex 1 subunit 5)
- RAB11A (RAB11A, member RAS oncogene family)
- RAB17 (RAB17, member RAS oncogene family)
- RAB1A (RAB1A, member RAS oncogene family)

GO term: melanosome localization
Any process in which a melanosome is transported to, and/or maintained in, a specific location within the cell.
Identifier: GO:0032400
Synonyms: melanosome localisation
Parent terms: is a pigment granule localization
Child terms with annotated genes: establishment of melanosome localization (6); melanosome transport (6)
